Organism: Homo sapiens
Source: Enrichr library PheWeb 2019
Set type: genes mapped to variants associated with a trait
Resource: http://pheweb.sph.umich.edu/

Genes (16):
- BMP7 (bone morphogenetic protein 7)
- GPR158 (G protein-coupled receptor 158)
- ZNF462 (zinc finger protein 462)
- SFXN4 (sideroflexin 4)
- DPPA2 (developmental pluripotency associated 2)
- GRIA3 (glutamate ionotropic receptor AMPA type subunit 3)
- TENM3 (teneurin transmembrane protein 3)
- RASD2 (RASD family member 2)
- NSD2 (nuclear receptor binding SET domain protein 2)
- EYA4 (EYA transcriptional coactivator and phosphatase 4)
- GALNT17 (polypeptide N-acetylgalactosaminyltransferase 17)
- TENM1 (teneurin transmembrane protein 1)
- AL445989.1
- C10orf90 (chromosome 10 open reading frame 90)
- CDK18 (cyclin dependent kinase 18)
- MSX1 (msh homeobox 1)

Gene set: Anaphylactic shock NOS
